Dedicator of cytokinesis
Homo sapiens, Harmonizome dataset InterPro Predicted Protein Domain Annotations

Link: https://www.ebi.ac.uk/interpro/entry/IPR026791
Set type: protein domain
Association: protein-protein domain associations by sequence similarity to domain signatures
Measurement: association by computational motif search

Genes (11):
DOCK8, DOCK4, DOCK11, DOCK1, DOCK6, DOCK10, DOCK7, DOCK2, DOCK9, DOCK5, DOCK3
